PMC7884719-41598 2021 83348 MOESM3 ESM.xlsx-male port-EGR1 1 EGR1
Homo sapiens, Enrichr library Rummagene transcription factors

Study: PMC7884719
Set type: gene sets mined from supplementary tables of open-access papers
Resource: https://rummagene.com/

Genes (959):
A2M, AAK1, ABHD11, ABITRAM, ACADL, ACER3, ACP3, ACSL4, ACTA2, ACTR5, ACVR1, ADAM10, ADAM11, ADAM21, ADAM22, ADAMTS3, ADAMTS5, ADAMTS8, ADARB2, ADCY9, ADCYAP1, ADGRF1, ADM, ADORA3, ADRB1,
AFF2, AFF4, AFMID, AGAP1, AGBL4, AGFG1, AGTPBP1, AHCYL1, AHI1, AIMP1, AJAP1, AKAP1, AKAP11, AKAP13, AKIRIN1, ALDH1L1, ALDH6A1, ALLC, ALOX5AP, ANGEL1, ANGPTL4, ANKRD37, ANKZF1, ANP32A, ANP32CP,
ANXA5, AP5M1, APC, APH1B, APLNR, APMAP, APOD, ARAP2, ARC, ARHGAP10, ARHGAP20, ARHGAP21, ARHGEF3, ARL10, ARL5B, ASAP1, ASNSD1, ATG2B, ATL1, ATN1, ATP1B3, ATP2A2, ATP2B2, ATP2C2, ATP6V1H,
ATXN3, AURKA, AURKAIP1, AZIN1, B2M, B3GALT2, B3GALT6, B3GLCT, BAG2, BCAP29, BCL11B, BDNF, BEGAIN, BEST1, BEX1, BEX2, BICDL1, BLTP3B, BMP2, BOK, BORCS6, BRINP2, BRWD1, C1QA, C1QB,
C8orf44-SGK3, CA12, CAAP1, CACNB1, CACNB2, CACNG6, CACTIN, CADM1, CADPS, CADPS2, CALU, CAMK1D, CAP1, CAPG, CAPN15, CARNS1, CASQ1, CAT, CBX4, CBX7, CCBE1, CCDC181, CCDC25, CCDC82, CCDC91,
CCK, CCND2, CCNT1, CCT8, CD109, CD22, CD46, CD84, CD8A, CDC14A, CDC14B, CDC14C, CDH10, CDK13, CDK18, CDKN1B, CDX2, CDYL, CELF2, CELSR3, CEP57L1, CERCAM, CERS6, CES2, CETN3,
CFAP410, CFAP44, CH25H, CHD2, CHDH, CHRNA3, CHRNE, CHST9, CIB2, CIRBP, CKB, CLDN1, CLDN16, CLEC11A, CLIP4, CLSTN2, CLTC, CMAS, CMYA5, CNBP, CNDP1, CNDP2, CNOT6L, CNTN2, CNTN5,
COCH, COL12A1, COPB1, COPS9, CPLX2, CPNE4, CPPED1, CPSF1, CRH, CRYAB, CRYGS, CSDC2, CSMD2, CSNK1G1, CST5, CTDSPL2, CUL5, CWC27, CX3CR1, CXCL14, CYB5A, CYP20A1, CYP3A5, DCAF12, DCP2,
DDX52, DDX55, DEK, DELE1, DENND5B, DERL3, DHCR24, DHX8, DIRAS2, DIS3, DLC1, DLGAP4, DMRT2, DMTN, DMXL2, DNAJB1, DNAJB5, DNAJC27, DNAJC4, DOCK4, DSCAM, DUSP1, DUSP4, DUSP5, DUSP6,
DYNC1H1, DYNLL1, DYRK2, E2F3, ECE2, ECPAS, ECSCR, EDIL3, EEF1A1, EEF1A1P5, EFCAB14, EGR2, EGR4, EIF3E, EIF3L, ELAVL2, ELAVL4, EMC1, EME2, EMSY, ENAH, ENC1, ENO2, ENPP1, ENTPD4,
EPB41L3, EPHA5, EPHB2, EPHX4, ERCC6L2, ERP44, ETF1, ETS2, ETV5, EXOC4, EXOC6, EXOSC6, EZR, FABP3, FADS2, FAM107A, FAM124A, FAM170B, FANCB, FAU, FBXL5, FBXO21, FBXO33, FCER1G, FEZF2,
FGD6, FGF13, FGF14, FGL2, FKBP11, FKBP2, FLNB, FLRT1, FNDC3A, FOSL2, FOXO4, FOXP2, FPR1, FRA10AC1, FREM3, FRZB, FSIP2, FTH1, FTL, FUT8, FUT9, FZD9, G2E3, GAB2, GAB4,
GABRA1, GABRA2, GAD2, GADD45GIP1, GALNT15, GALNT9, GATC, GCA, GET1, GFOD1, GHSR, GIMAP4, GINS3, GLDN, GLIPR1, GLYAT, GM2A, GNG2, GNG4, GPD2, GPNMB, GPR137C, GPR158, GPR21, GPR3,
GPR34, GPR45, GPR6, GPR83, GRIA3, GRIN2A, GRIN2B, GSTM1, GSTM5, GTF2H5, GUF1, H1-0, H1-2, H2AC18, H2AC19, H2AC4, H2AC8, H2AJ, HAVCR2, HBB, HBD, HELZ, HES1, HES5, HFM1,
HHATL, HIVEP2, HLA-DRA, HLCS, HMBOX1, HMGB1, HMGB2, HMGCS1, HMGN1, HMGN2, HNRNPD, HNRNPDL, HOMER1, HOMER2, HPCAL1, HS3ST2, HS3ST4, HSD11B1, HSD17B12, HSD17B6, HSPA4, HTR2A, HTR7, HUS1B, IARS1,
ICMT, IFNAR1, IFT38, IGF1, IGFBP3, IGFBP5, IGFBP7, IGSF6, IKBIP, IL12A, IL12RB2, IQGAP1, ISG15, ISY1, ISY1-RAB43, ITGA2, ITGA4, ITGA8, ITGA9, ITPKB, JAK1, JAKMIP3, JPH1, KCNA1, KCNB1,
KCNB2, KCNH7, KCNH8, KCNK1, KCNMA1, KCNQ3, KCNV1, KCTD1, KCTD16, KDM6B, KHSRP, KIAA0825, KIAA1549, KIAA1549L, KIAA1755, KIF1B, KIF21A, KIF5C, KIF6, KIFAP3, KIT, KITLG, KLF12, KLHDC1, KLHL11,
KLHL2, KLHL31, KLHL32, KMT2B, KPNB1, LAMA4, LAMP2, LCE1B, LCE1C, LCE1E, LCP1, LDHC, LGI1, LIG4, LMBRD2, LMO4, LNPEP, LNPK, LONRF2, LPAR1, LPAR5, LPCAT2, LRCH1, LRCH3, LRFN4,
LRPPRC, LRRC1, LRRFIP1, LRRTM2, LSM3, LSMEM1, LY86, MACF1, MACROD2, MAFG, MAL2, MAN2A1, MAP2K4, MAP7, MAPK4, MARCKSL1, MARK1, MAST4, MATR3, MBOAT7, MCAM, MCF2L, MEGF9, MEIS1, METTL25,
MGAT5B, MICAL2, MIGA1, MINDY2, MLX, MMADHC, MMD, MMP16, MOB3A, MOBP, MOG, MON1A, MOSPD1, MR1, MRO, MROH1, MRPL21, MRPL51, MRPS18C, MS4A7, MT-ND2, MT-ND6, MT1X, MT2A, MT3,
MT4, MTCL2, MTHFR, MTMR9, MYADML2, MYO18A, MYO19, NAGA, NAP1L1, NAPEPLD, NCALD, NCAM2, NCOA5, NDRG1, NDUFA1, NDUFAF4, NDUFB9, NECTIN1, NEDD4L, NELL1, NELL2, NES, NET1, NETO1, NEUROD6,
NFAT5, NFATC2IP, NHS, NKAPL, NKTR, NKX6-3, NOL6, NOS1AP, NPAS4, NPHP4, NPM1, NPTX2, NR1D1, NR3C1, NR4A1, NR4A2, NR4A3, NRCAM, NRG4, NRP1, NRXN2, NSG1, NSMCE4A, NT5E, NUAK1,
NUCKS1, NUDT2, NUFIP2, NUMA1, NUP188, NUP58, OASL, OGA, OLFM1, OLFM3, OPALIN, OPCML, OPN1SW, OR1Q1, OSBPL8, OSGEP, OSGEPL1, PADI2, PAF1, PAK1IP1, PAK3, PALS1, PAXBP1, PCDH11X, PCDH11Y,
PCED1A, PCMTD1, PCNP, PCSK1, PDCD4, PDE1C, PDE4A, PDE6B, PDE6D, PDK3, PDP1, PDPN, PDS5B, PDXDC1, PDXDC2P, PDZD9, PEA15, PEG10, PER2, PEX1, PF4, PF4V1, PFDN2, PFDN5, PGAP1,
PGM2L1, PHACTR3, PHC2, PHF20L1, PHF24, PHKB, PHLDB3, PIAS1, PIGN, PKD1L2, PKHD1, PKIA, PLA1A, PLA2G4C, PLA2G5, PLAAT3, PLAUR, PLEKHH1, PLK2, PLLP, PLXNA2, PLXNA4, POGLUT1, POLH, POSTN,
POU3F1, PPARGC1B, PPBP, PPCDC, PPP1R10, PPP1R3C, PPWD1, PRDX5, PRICKLE1, PRICKLE2, PRKAB2, PRKCE, PRKD2, PRPH2, PRR18, PSD2, PSD3, PSEN1, PSEN2, PSIP1, PSMA4, PSMA5, PSMG2, PTCHD1, PTGER3,
PTGR1, PTGS2, PTPDC1, PTPN1, PTPRA, PTPRE, PVR, PWWP3B, PXDN, QDPR, QPRT, R3HDM2, RAB15, RAB22A, RAB3C, RAB3D, RAB3GAP2, RAB7A, RAP2A, RAPGEF2, RAPH1, RCAN3, RCN1, RELN, RGS10,
RGS4, RHOA, RHOBTB3, RHOJ, RHOQ, RIOX2, RNASE6, RND3, RNF139, RNF146, RNF150, RNF187, RNF2, ROCK2, RPA1, RPL10A, RPL11, RPL14, RPL15, RPL19, RPL24, RPL27, RPL34, RPL35A, RPL37,
RPL38, RPL5, RPL7, RPLP1, RPLP2, RPS11, RPS14, RPS18, RPS19, RPS21, RPS23, RPS24, RPS25, RPS3, RPS4X, RPS6, RPS6KA5, RPS8, RRN3, RRN3P2, RUNX3, RXFP1, RYR2, S100A1, S100A9,
S100B, SART1, SBK1, SCN2A, SCN3B, SDAD1, SDC4, SEC14L2, SEL1L3, SEMA5A, SEPTIN4, SERPINB1, SERPINB8, SERPINF1, SERTAD4, SETBP1, SETD1A, SETD5, SEZ6L, SFI1, SFSWAP, SGCD, SGIP1, SGK3, SH3BGRL,
SH3BP5L, SH3PXD2A, SH3RF1, SHANK2, SHISA6, SIK1, SIPA1L3, SIRT5, SKIC8, SKIL, SLAMF7, SLC13A3, SLC16A1, SLC24A1, SLC25A16, SLC26A2, SLC2A1, SLC2A13, SLC2A14, SLC2A3, SLC30A9, SLC44A1, SLC4A8, SLC5A4, SLC6A3,
SLC7A14, SLC7A6, SLFN5, SMAD3, SMOC1, SMYD2, SNTB2, SNX10, SORBS2, SORBS3, SOX6, SPAM1, SPATA7, SPCS3, SPEF2, SPEN, SPP1, SPP2, SPPL3, SPRED1, SPRED2, SPRY1, SPRY2, SPRY3, SPRY4,
SPTBN1, SPTLC2, SRGAP3, SRP14, SRP9, SRRM4, SST, SSTR2, ST13, ST13P4, ST13P5, ST18, ST8SIA3, STAT5B, STIMATE, STK40, STRIP2, STXBP5L, SV2B, SVIP, SYF2, SYN3, SYNCRIP, SYNJ1, SYNM,
SYNPO2, SYP, SYT17, SYT4, SYTL4, TAF10, TAF15, TAF1B, TAFA1, TAMALIN, TARDBP, TAS2R39, TBC1D4, TCEAL3, TCEAL5, TCERG1L, TCTN2, TENM3, TENT5C, TEX46, TFG, THY1, TIA1, TLE3, TLNRD1,
TMC5, TMED1, TMEM107, TMEM120B, TMEM123, TMEM144, TMEM150C, TMEM178B, TMEM245, TMEM254, TMEM33, TMEM63A, TMEM80, TMSB4X, TNS3, TOP2B, TOX4, TP53BP1, TPH2, TPM1, TPPP, TRERF1, TRHDE, TRIB1, TRIB2,
TRIM13, TRIM36, TRIM9, TRMT1, TRMT112, TRMT5, TRNAU1AP, TRPM8, TSSK2, TTC17, TTC9B, TTLL11, TUBA1C, TUBB1, TUG1, TYROBP, UBC, UBE2C, UBE2QL1, UBE3A, UBN2, UBQLN2, ULK4, UNC13C, UNG,
URI1, USP31, USP45, USP9X, VASH1, VASH2, VCPIP1, VDAC1, VGF, VPS13D, VPS16, VSIG4, VSTM2L, VTI1A, VWF, VXN, WFS1, WIF1, WNK2, XPC, YY1, ZBTB18, ZBTB4, ZBTB46, ZC3H10,
ZC3H7B, ZDHHC11, ZDHHC11B, ZDHHC13, ZDHHC23, ZEB2, ZFP1, ZHX2, ZKSCAN1, ZMYND8, ZNF184, ZNF189, ZNF25, ZNF267, ZNF274, ZNF518B, ZNF585A, ZNF585B, ZNF654, ZNF697, ZNF704, ZNF804B, ZNF831, ZNF836, ZNF841,
ZNG1A, ZNG1B, ZNG1C, ZNG1E, ZNG1F, ZXDA, ZXDB, ZXDC, ZYG11B
